Organism: Macaca mulatta
Source: Gene Ontology annotations
Aspect: biological process
Evidence codes: IBA biological aspect of ancestor; IEA electronic annotation

Genes annotated directly (5):
- POLD3 (DNA polymerase delta 3, accessory subunit): involved in, IBA
- POLE (DNA polymerase epsilon, catalytic subunit): involved in, IBA; IEA
- LOC719262: involved in, IBA; IEA
- LIG4 (DNA ligase 4): involved in, IBA; IEA
- POLK (DNA polymerase kappa): involved in, IEA

GO term: nucleotide-excision repair, DNA gap filling
Repair of the gap in the DNA helix by DNA polymerase and DNA ligase after the portion of the strand containing the lesion has been removed by pyrimidine-dimer repair enzymes.
Identifier: GO:0006297
Parent terms: is a DNA metabolic process; part of nucleotide-excision repair
